Pathway: NAD biosynthesis from 2-amino-3-carboxymuconate semialdehyde
Species: Homo sapiens
Database: Biocyc, Enrichment Map gene sets
Identifier: PWY-5653

Genes (5):
- NADSYN1 (NAD synthetase 1)
- NMNAT1 (nicotinamide nucleotide adenylyltransferase 1)
- NMNAT2 (nicotinamide nucleotide adenylyltransferase 2)
- NMNAT3 (nicotinamide nucleotide adenylyltransferase 3)
- QPRT (quinolinate phosphoribosyltransferase)
